Transcription factor: PROP1 (PROP paired-like homeobox 1)
Species: Homo sapiens
Database: ChEA3 tissue library, heart
Content: genes co-expressed with the factor in samples of this tissue

Co-expressed genes (300):
IGKV2OR2-7, IGKV2OR2-7D, CST9LP2, RP11-119F7.6, AC008173.1, AP000438.4, RP11-959F10.4, SRD5A3P1, RPL5P16, IGKV2OR2-8, TOMM22P4, FGFR3P6, IGKV3D-7, AC010975.2, OR13D2P, RP11-554D14.3, SERPINB8P1, NMNAT1P2, EIF4EBP2P3, RP11-846F4.10, RP11-375N15.1, RP1-139D8.6, IGLCOR22-1, AC000111.4, RP1-154J13.2,
ABITRAMP1, RP11-483E23.7, ZNF70P1, REG1CP, AC009892.9, ANKRD60, WBP2P1, CYP2C56P, BNIP3P20, OR2L3, SALL4P2, RP11-349A22.3, MTND1P20, NRBF2P4, OR4F8P, C11orf98P1, ZKSCAN7P1, RP11-723C11.2, RP11-89A16.1, OR52E8, RP11-756D7.1, RP11-351N4.4, KRTAP19-3, BX682235.1, OR7L1P,
TRBV7-4, AC005237.2, MEMO1P4, AC007557.5, TRGV6, WBP1LP7, OR2B7P, RP11-76N22.1, NTF6A, UNC93B5, ARL2BPP5, ZFP64P1, H2AC1, RP11-593P24.4, OR52L2P, RP11-399L7.3, RP4-680D5.4, ATP5MFP1, RP11-456A14.1, AC105443.2, HMGN1P33, HLA-Z, RP11-87N24.1, RP11-510I6.2, RP11-103C3.2,
OR7E23P, AC005034.2, AC068287.1, CYCTP, KB-226F1.5, RP11-670N15.2, RP11-8L8.1, FTH1P14, RP11-472F21.1, TMEM183AP1, RP11-420H19.1, RP11-102D18.1, RP11-292K15.2, LYPLA2P2, AP000648.6, GTF3AP6, RP11-504E21.1, RP11-693I21.1, CTD-2298J14.1, ARL2BPP6, RP11-598D12.5, RP11-866E20.1, SUMO1P2, RP13-977E11.1, TMBIM7P,
RP1-272E8.2, RP11-500M10.1, AC009474.1, RPS3P1, MAGEA13P, AK6P1, OR13C4, RP11-689E3.2, RP11-170L3.2, AC144838.2, RP11-718L23.1, RP4-743O11.1, RP1-154J13.3, LL0XNC01-37G1.2, OR52E5, RP11-479A21.1, RP11-359B20.5, RP11-325K19.3, XXBAC-BPGBPG34I8.2, RP11-843B15.3, RP11-529O20.2, RPA2P1, VCX2, RP11-427E4.1, RP11-505K1.1,
SAR1AP4, RP11-432M8.3, LA16C-2F2.5, RP11-191H23.1, RP11-655M14.14, RP11-2G1.3, IGKV1D-43, POLR3KP2, RP11-688D15.2, AC074338.5, MTND6P12, RP4-753D5.3, FRG2FP, RP11-108F14.1, RP11-388E23.4, RP11-617O8.1, RP5-1014O16.1, RP5-937E21.1, RP11-484M3.5, RP11-96J19.1, RP11-377D9.1, AC010904.1, XXBAC-BPG16N22.5, XTBD1P3, RP11-560L11.1,
RPL12P23, OR7E8P, GTF2IP2, DNAJC19P1, RP11-551G24.3, FTH1P6, AL031601.5, RP11-113D19.9, AC100821.1, RP1-137F1.3, MRPS18BP2, RP11-467M13.2, RP11-680G24.1, TPMTP4, MEAF6P1, SMIM11P1, RP11-810K23.7, OR2X1P, HSPA8P17, PGAM4P2, RP11-169I9.2, TCHHL1, OR4A19P, SLC2A13P1, CUL4AP1,
IQCF4P, MTND5P40, OR5AC4P, OR6C7P, RP11-457P14.6, MED15P6, MED28P2, KCNK18, RP11-397K18.1, BRD9P1, CTC-461H2.3, KRTAP4-4, OR5M5P, RP11-135M8__A.1, MROH4P, LL22NC03-30E12.13, BPY2DP, OR2V2, RP11-303G3.10, RP3-468B3.4, RP11-109F19.1, CTD-2335O3.2, MTCYBP10, RP11-98L5.5, AC103563.7,
RP11-2L13.1, AC093698.4, RP11-303G3.9, RP11-45D17.1, AC006366.3, AK4P5, OR8H2, RP11-416K24.1, RP11-626I20.2, TRAPPC2P7, AC000362.1, GS1-345D13.1, LL0XNC01-177E8.2, DEFB133, RP11-168J5.2, MTND3P17, AP000889.2, RP11-170L3.5, RP11-79C6.1, RP5-1068H6.1, SLC5A4P1, YWHAQP9, RP11-647P12.2, TRBV23OR9-2, RP11-762N20.1,
KRTAP5-3, RP13-644M16.2, CRIPTOP1, OR52Z1, UGT1A13P, RP11-282M24.1, IFNA2, AC016907.2, RP3-431C21.1, CTD-2396E7.7, RP11-813B8.2, FAM166AP7, RP11-568A7.1, OR1M1, RP11-18O11.2, SIAH1P1, RP11-101E19.7, RP11-448N3.1, RP11-636N17.1, MRPS31P1, OR2A41P, RP11-361A23.1, SAPCD2P4, HSD17B7P1, NMNAT1P4,
RP1-93L7.4, OR7E1P, RP11-489M13.2, DEFA9P, AL591704.7, RPS3AP52, DEFB112, OR5M4P, RP11-737F10.1, SSX9P, TXNP3, RP11-46D6.4, AB019438.66, ABC12-47043100G14.2, ABC8-43014700C16.1, ABC9-43961700F1.1, ABHD17AP7, AC004386.3, AC005040.3, AC005042.1, AC005176.3, AC005626.3, AC005794.1, AC006070.12, AC006133.3,
AC006335.10, AC006445.1, AC006499.9, AC007064.29, AC007136.1, AC007322.3, AC007322.5, AC007967.2, AC008622.1, AC008641.1, AC008746.10, AC008984.5, AC008984.6, AC009121.1, AC009237.13, LINC03052, AC009237.6, AC009480.4, AC009491.1, AC009518.3, AC009892.2, AC009969.1, AC010086.5, AC010141.1, AC010141.6
